Gene list: Ichthyosis With Hypotrichosis
Species: Homo sapiens
Database: Enrichr library GeDiPNet 2023
Set type: genes associated with a disease
Resource: http://gedipnet.bicnirrh.res.in/

Genes (11):
- ADAM19 (ADAM metallopeptidase domain 19)
- ALOX12B (arachidonate 12-lipoxygenase, 12R type)
- ALOXE3 (arachidonate epidermal lipoxygenase 3)
- CERS3 (ceramide synthase 3)
- LIPN (lipase family member N)
- NIPAL4 (NIPA like domain containing 4)
- PNPLA1 (patatin like domain 1, omega-hydroxyceramide transacylase)
- SDR9C7 (short chain dehydrogenase/reductase family 9C member 7)
- SEC23B (SEC23 homolog B, COPII component)
- ST14 (ST14 transmembrane serine protease matriptase)
- SULT2B1 (sulfotransferase family 2B member 1)
